# hsa-miR-4487

Organism: Homo sapiens
Source: Harmonizome dataset TargetScan Predicted Nonconserved microRNA Targets
Set type: microRNA
Association: target gene-microRNA associations predicted using nonconserved miRNA seed sequences
Measurement: association by computational motif search

Genes (587):
TSPAN2, MUC13, RAB5B, NUDCD3, TMA7, PMP22, SDHB, CA10, C6, BAIAP2L1, LRRC8E, ULBP1, ERAL1, PRIM2, VXN, RRM2, SMPDL3B, PTHLH, SCUBE3, CDK10, C8orf88, BORA, NOS3, FAM228A, DENND1C,
NOD1, CHM, NAT1, MC5R, LCN6, C14orf119, GYPC, CFL2, SMOC2, IFNA2, PTPRK, GIPC2, TRAF2, LCE1A, HSPG2, GSTM3, PAQR4, KRTAP5-10, SLC22A2, SPG7, FES, LENEP, RCC2, PCTP, CTRL,
SLC11A2, EOLA1, DIDO1, CCL22, SLC12A6, CNTN1, ATP6V0A1, ELAPOR1, MEN1, CARD18, FMNL3, SLC28A1, CAB39L, XCL2, NCSTN, ARHGEF37, PDLIM4, TMEM43, ASTN2, ACKR2, RNPS1, ANKRD10, CDPF1, ADAM33, BMPR1A,
NEK5, TBC1D22A, TMEM44, FBXO39, DBNL, MMAB, LIX1, COL9A2, DOK3, PATE2, XCL1, CCDC13, CEP97, HOOK2, SLC52A3, MLLT6, RBP5, SH3RF3, POLR2J3, SYNGR3, AR, TAB1, SNAP47, TSEN15, ATF7IP2,
PLEKHG5, MTHFD2, BET1L, RALBP1, DRC1, MYMK, BAIAP3, NRSN1, RGS6, EEPD1, TEAD2, ZNF528, SLC30A5, RHOF, PPP1R14D, MAP2K3, LAMP1, INF2, RHBDL3, MED13L, FREM1, DGKD, TNNI1, HIF1A, UPK3BL1,
SFMBT1, GPR35, SETD3, FGF3, WDR4, THOC6, MRGBP, UGT3A1, CAPN10, RRAGD, FCN1, OAS2, GPBAR1, LYNX1, MDGA1, EPS8L3, KHNYN, AMT, DDX21, FUOM, FRMD1, MDM4, UBN2, CD164L2, PRLR,
NOTUM, RCAN2, CRY2, C11orf86, CPLX3, MOCS1, NAXD, OXER1, SLC45A2, PARVA, ZBED4, SEPTIN3, NUAK2, C8B, NPL, VEGFB, OPN4, NOL3, LYPLA2, CD6, ZNF740, TGFBR3, BTN3A1, GPI, IL2RA,
CACNA1C, CDK16, PODN, TMEM37, INPP5K, ZNF57, SLC7A1, ALDH18A1, VASH1, SLC13A5, INMT, JMJD6, HIPK2, CARINH, SAMD9L, PDK4, SERPINA5, ITPRIP, SLC19A1, CHRNB4, PMM2, SCAPER, SIM1, EFHD1, HEPN1,
SH3BP5L, ENPP6, SPOPL, HOXC13, CDH22, CDH19, NIPAL4, RHOJ, MPI, C2CD4C, FXYD5, LCE1E, C10orf71, C1orf226, DAPK2, MIER3, RPH3AL, KRTAP10-7, ACBD3, SUFU, FKBP9, CD300E, SPATA13, OAS3, VAX2,
FCER2, CAPN11, VRK2, AK1, PANK1, TMEM105, MLH3, NANP, NUFIP1, POLR2J2, POLR3A, GAS2L1, PPIE, CILP2, RNF26, RTL8B, MIIP, NDST1, FBLN1, DZIP1L, COX6B2, PROSER2, CRAT, DLGAP4, ZNF143,
MED9, RARA, SLC6A3, CNTNAP5, ADCY9, PDPN, ATP8B1, GALNT15, FAM227A, GOLPH3L, FZD5, INSC, CHST1, BSG, MIOX, CDH17, AGTRAP, LINC02694, ITGB3BP, HMGA2, FADD, CDC42EP1, PRDM15, TEKT4P2, NSD2,
AGAP2, ZFYVE28, MRPL19, ATG4B, EPB41L2, DCUN1D2, CHD3, PRUNE2, MYD88, TAX1BP3, ABCC4, ZMPSTE24, MRPL49, C19orf47, FXYD6, TCF3, DHX16, LDHAL6B, PLEC, ZNF14, TMPRSS13, ZNF397, TTLL12, ZNF536, FLT4,
MAST3, SLC41A2, STIL, PFKFB4, ANKRD44, CALCRL, BCCIP, SLC24A3, NOL6, ZNF44, CHP2, COL14A1, SRRM4, MCF2L, LDB1, ALDOB, IGHMBP2, RABL2B, IL12B, LAMP2, LPAR1, RABL2A, MTM1, CD8A, TMIE,
PTPRR, PDE4C, SMTNL1, YWHAG, DEF6, RAB37, MINK1, PLIN4, FGF9, SLC39A13, RNASEH2C, CEP44, TRIB3, RUNX3, GPATCH8, TRIM7, CWF19L1, HPCAL4, PSMD7, F11R, CNGA3, CYB5D2, CELF3, CCND1, KCNC4,
LRRC56, MAK, POLR2C, CD5, SLF2, BDKRB2, ARID3B, ESS2, FAM168A, STPG4, SLC16A2, TOLLIP, GTF2I, TLX2, CTBP2, TGM2, SLC9B1, SPAST, AIRIM, CAPG, TBC1D4, NDOR1, URB1, CLPSL2, PYGO2,
ADA2, PEAK3, SCRN3, PPP1R14C, GLB1L2, ORMDL2, GALP, IFFO1, MPV17, KIAA0930, TRERF1, EPCIP, MIR9-1HG, SFXN2, NAGA, CDHR1, PLEKHS1, LGI3, TNFAIP8L2-SCNM1, RBM12, CCDC25, CD86, OVCA2, NSD3, FGD4,
RBM20, LAIR1, CTDSP1, BRI3, XPNPEP2, PADI1, ANXA9, AHSA1, RGS16, MYOG, BRWD1, SCNM1, ABHD10, SPIN3, NAA60, CBX2, MFRP, BLOC1S3, FBXO10, ZBTB24, EAF1, MAP3K11, DISC1, TREML2, TBC1D25,
LAMC2, IFT22, EPM2A, FKBP4, XRCC3, HDAC8, IL24, DHRS7B, MTFMT, TMEM248, EFCC1, TNS3, KCTD11, IRF2BPL, AKR1A1, MYO1D, CHD5, TMEM95, RAB11FIP1, TBX3, UBE2H, SLC8A2, SIM2, RUFY3, TPGS2,
CAV3, RAB4A, LIPG, ACP1, EDN3, PKNOX2, POFUT3, NXPH2, SPRR4, PTK6, TREML4, CDX1, LMLN, GPX3, OSBPL9, ABI3, PRSS35, TMEM254, CEP162, ALDOC, DIRAS3, UPK1B, ORAI2, BLOC1S4, IP6K2,
CNTNAP1, FNBP1, ELOA, NAP1L5, APOBEC4, ST14, CLEC2B, MMACHC, ISL2, IGFL3, SPATA2, STK36, ABL1, VAT1L, CHURC1, GBP2, SOCS7, CDC42EP4, SETX, KCNT1, COG6, BEST2, SND1, ADD2, PHF24,
IQSEC2, MAP4K4, CD101, PSEN2, ZNF641, CDYL2, TNMD, ANXA6, TMPRSS11E, CFAP92, PITX1, PUS7L, ABCF2, PCGF3, FAM131B, TTC5, SP2, HMGCL, SLC16A14, CHRNB2, NCEH1, DNAJB6, APOM, ZKSCAN7, KRT1,
NF2, LOC100505478, PIN4, IL10RA, GPR156, UPB1, CHDH, RPA2, DCANP1, PFN2, ZSWIM5, STX17, KRT84, LOC100130357, CEACAM4, ELAC2, VPS16, XPNPEP3, PHKG2, BORCS5, KATNIP, ZBTB7C, UNKL, TMEM234, G6PC1,
PROP1, CPSF4, CCN3, ALG12, STX3, IQCC, VSX2, PLAC8, MSRB3, TRIAP1, TRIP13, ZFP37, CYP2J2, URGCP, KCNH4, AGTR2, FAM171B, GZF1, SELENON, NRM, RNF141, DRD2, EVA1A, HSF2, AREG,
TOR2A, KLC2, RCN3, LAYN, RWDD2A, ANTXR1, MAPKAPK2, PROK1, POLN, NPC1L1, TMEM135, LYRM2

Link: http://www.targetscan.org/cgi-bin/targetscan/vert_70/targetscan.cgi?mirg=hsa-miR-4487
